Organism: Homo sapiens
Source: Enrichr library Rare Diseases AutoRIF Gene Lists
Set type: genes associated with a disease
Resource: https://amp.pharm.mssm.edu/geneshot/

Genes (12):
- ABR (ABR activator of RhoGEF and GTPase)
- AGA (aspartylglucosaminidase)
- BID (BH3 interacting domain death agonist)
- C3 (complement C3)
- CHIA (chitinase acidic)
- EGFR (epidermal growth factor receptor)
- GAN (gigaxonin)
- GK (glycerol kinase)
- ITCH (itchy E3 ubiquitin protein ligase)
- SRC (SRC proto-oncogene, non-receptor tyrosine kinase)
- TNF (tumor necrosis factor)
- TP63 (tumor protein p63)

Set: Erosive pustular dermatosis of the scalp
